Transcription factor: MAFF (MAF bZIP transcription factor F) (part 2 of 3)
Species: Homo sapiens
Database: UniBind robust binding sites
Method: ChIP-seq peaks with a well-placed motif match, within 1000 bases of a transcription start site; from most of the collection's experiments

Genes with a site, most supported first, continued:
MTPAP, AL590068.1, ENSG00000289412, ARHGAP12, HMGB1P7, EPC1, ITGB1-DT, PARD3, CREM, VN1R53P, ZNF37A, ENSG00000283930, ENSG00000226113, ZNF33B, LOC105378268, SNORD3J, ENSG00000230555, ENSG00000223910, AL139237.1, LINC02659, LINC00841, OR6D1P, AC068898.1, AC060234.3, ERCC6,
DKK1, PRKG1-AS1, LOC105378305, MBL2, RNA5SP318, UBE2D1, RN7SKP196, LOC107984236, EGR2, CTNNA3, AL133551.1, DNA2, SRGN, TACR2, RPL5P26, SAR1A, ANAPC16, DDIT4, DDIT4-AS1, CFAP70, CHCHD1, ENSG00000288823, NDST2, ENSG00000272916, CAMK2G,
SAMD8, VDAC2, ZNF503-AS1, LRMDA, AC010997.2, RNA5SP321, LINC00856, PPIF, DYDC2, CCSER2, LINC01520, GRID1-AS2, ENSG00000236606, SNCG, GLUD1, ATAD1, FAS, ACTA2, ENSG00000275693, IFIT3, ANKRD1, ENSG00000271385, BTAF1, ENSG00000232805, FRA10AC1,
ENSG00000234724, TBC1D12, CYP2C18, CYP2C58P, CYP2C60P, AL157834.1, ENTPD1, CCNJ, RNU6-271P, Metazoa_SRP, FRAT1, ZFYVE27, R3HCC1L, HPSE2, SLC25A28, ENSG00000260475, CHUK, ENSG00000227492, SCD, ENSG00000231188, OLMALINC, ENSG00000289301, MIR608, KAZALD1-DT, ENSG00000288844,
ARMH3, PPRC1, ACTR1A, TRIM8, RNU6-1231P, ENSG00000213277, MIR1307, AL121929.3, SFR1, CFAP43, ADD3, SMC3, TCF7L2, LOC124900297, ENSG00000288933, AC016042.1, PNLIP, FAM204A, FGFR2, IKZF5, ACADSB, EEF1AKMT2, ENSG00000258539, UROS, C10orf90,
MKI67, MGMT, LRRC27, ECHS1, LRRC56, IRF7, AC131934.1, RPLP2, POLR2L, RNU6-1025P, AC091196.1, KRTAP5-5, PRR33, SLC67A1, SLC67A1-AS, AC131971.1, NAP1L4, RRM1, OR51P1P, OR51B2, OR52N5, OR52N3P, TRIM3, TAF10, OR2AG2,
OR10A4, ZNF214, NLRP14, AC107884.2, OR5P2, EIF3F, DENND2B, SBF2, ZBED5, ZBED5-AS1, AC124276.1, ENSG00000254680, AC009806.1, AC013549.3, TEAD1-AS1, PTH, LINC02683, CYP2R1, SOX6, RPL36AP37, PIK3C2A, NUCB2, USH1C, AC090099.2, TSG101,
ENSG00000289499, ENSG00000254966, NAV2, HTATIP2, AC107882.1, GAS2, ANO3, FSHB, DCDC1, AL035078.2, PRRG4, CSTF3, CSTF3-DT, FBXO3, LINC02722, ENSG00000255161, CAT, SLC1A2, PAMR1, TRIM44, AC090692.1, IFTAP, RAG2, ENSG00000254562, LOC100419712,
ENSG00000255563, TTC17, AC087276.2, AC087521.3, AC044839.2, PHF21A, DGKZ, ARFGAP2, KBTBD4, NDUFS3, NUP160, MIR3161, OR4X1, OR8J3, OR8V1P, OR5M6P, OR9G3P, OR9G2P, MIR130A, ZDHHC5, OR4D7P, LOC102723575, ENSG00000255331, MS4A4E, AP000777.2,
RNU6-933P, ENSG00000279246, TMEM138, CYB561A3, SAXO4, SYT7, TMEM258, FEN1, MIR611, FADS2, AP003064.1, AP003064.2, MIR6747, ROM1, EML3, LBHD1, UQCC3, UBXN1, PLAAT4, RTN3, PPP1R14B, PPP1R14B-AS1, CATSPERZ, ESRRA, CCDC88B,
LOC102723878, NRXN2, EHD1, ATG2A, PPP2R5B, SNX15, ENSG00000270775, CDC42EP2, ENSG00000290057, NEAT1, ENSG00000289259, ENSG00000289883, ENSG00000279243, AP000769.6, CFL1, MUS81, DRAP1, C11orf68, YIF1A, B4GAT1, B4GAT1-DT, RNU1-84P, LOC124900311, ENSG00000256349, BBS1,
ZDHHC24, RBM4, RBM4B, TOP6BL, RCE1, KDM2A, TMEM134, GSTP1, TBX10, ALDH3B1, TCIRG1, ENSG00000289908, KMT5B, PPP6R3, TPCN2, LINC02747, AP000487.2, ANAPC15, ARAP1-AS2, ATG16L2, ENSG00000285693, FCHSD2, AP002761.2, DNAJB13, PGM2L1,
AP001085.1, AP001972.2, ENSG00000255326, CLNS1A, ENSG00000255115, INTS4, AP003086.1, CCDC83, ENSG00000279742, EED, ENSG00000288809, MIR6755, ENSG00000279701, LOC101929174, CHORDC1, ENSG00000255187, SCARNA9, ENSG00000273885, ENSG00000275146, FUT4, AP000820.2, MTMR2, RNA5SP535, LOC124902739, BIRC2,
ENSG00000288833, TMEM123, TMEM123-DT, MMP13, MTCO1P15, ENSG00000254569, CASP4, ACAT1, AP002433.1, ATM, ENSG00000254798, ARHGAP20, CFAP68, FDXACB1, ENSG00000258529, CRYAB, TMPRSS5, AP003170.4, RBM7, C11orf71, ENSG00000255663, REXO2, ENSG00000270204, LINC02703, APOC3,
SMIM35, UBE4A, AP001267.4, HYOU1, VPS11, LOC124902769, HMBS, C2CD2L, POU2F3, ARHGEF12, GRIK4, AP002762.3, HSPA8, AP000926.2, OR8F1P, OR8G2P, OR8G7P, OR8B8, ENSG00000290695, OR8B12, MSANTD2, MSANTD2-AS1, HEPN1, DCPS, TIRAP-AS1,
ENSG00000279358, ENSG00000254938, KIRREL3-AS2, LOC105369558, ENSG00000289093, ENSG00000287426, ENSG00000289223, NFRKB, ENSG00000279189, AC026369.2, SLC6A12, KDM5A, CCDC77, LOC105369595, AC006205.1, NINJ2, WNK1, RAD52, LINC00942, FBXL14, MIR3649, ENSG00000271500, AC005865.2, ENSG00000291189, ENSG00000290204,
ENSG00000256969, RN7SL391P, GAPDH, NOP2, LRRC23, ENSG00000111671, RPL13P5, C12orf57, RNU7-1, U47924.2, C1RL, C1RL-AS1, PEX5, AC018653.1, CD163L1, ENSG00000284327, ENSG00000284591, APOBEC1, CLEC4C, NECAP1, ENSG00000279865, POU5F1P3, ENSG00000256720, CLEC9A, ENSG00000256803,
RN7SKP161, TAS2R50, CREBL2, GSG1, ATF7IP, SMCO3, AC007655.1, MGST1, AC007529.2, AC092793.1, LOC124902888, ENSG00000256994, PIK3C2G, ENSG00000255960, AEBP2, ENSG00000131982, SPX, FAM133GP, FGFR1OP2, CCDC91, AC022364.1, RNU4-54P, ETFBKMT, RNU6-1069P, ENSG00000256372,
ASS1P14, ENSG00000270718, CNTN1, MTND1P24, PPHLN1, ZCRB1, ENSG00000273015, SCAF11, ENSG00000289046, RPL13AP21, SLC38A2, SLC38A4-AS1, ENSG00000278896, AC008083.3, RPAP3, ENSG00000257433, AC074029.3, OR8T1P, KANSL2, ENSG00000271547, TUBA1B, ENSG00000258017, TUBA1C, ENSG00000258101, PRPF40B,
LINC02395, AC008147.1, MIR1293, FAM186A, LARP4, TMT1A, ENSG00000289695, LETMD1, TFCP2, ATG101, KRT5, ENSG00000258036, CSAD, ZNF740, MYG1-AS1, COPZ1, LOC124902940, BLOC1S1, ENSG00000258311, RPS26, AC034102.3, ERBB3, PA2G4, RPL41, MYL6,
MYL6B-AS1, SMARCC2, AC073896.4, COQ10A, SPRYD4, LRP1, DDIT3, LOC128125814, DCTN2, TSPAN31, LRIG3, AC108721.2, LOC100996696, PGBD3P1, USP15, MIR6125, MIRLET7IHG, AC048341.2, ENSG00000290896, AC079866.2, XPOT, TBK1, ENSG00000288665, RPSAP52, AC073530.1,
RAB11AP2, DYRK2, IL22, YEATS4, BEST3, MYRFL, KCNMB4, ZFC3H1, THAP2, TPH2, LINC02444, RNU6-1012P, LINC02445, ENSG00000257998, GLIPR1, BBS10, PAWR, METTL25, CCDC59, RNU7-120P, LOC124903074, ENSG00000288102, KERA, LINC02823, BTG1,
ENSG00000245904, PLEKHG7, ENSG00000257345, MRPL42, CRADD, LOC100287148, VEZT, FGD6, LINC02410, CDK17, AC007656.2, TMPO, TMPO-AS1, MIR1827, NUP37, PARPBP, HSP90B1, TTC41P, MIR3652, TXNRD1, CHST11, APPL2, ENSG00000257611, ENSG00000289344, PWP1,
AC126177.3, ENSG00000257426, MIR4496, USP30, RNU4-32P, FAM222A, FAM222A-AS1, AC084876.1, ANKRD13A, ENSG00000280426, ATP2A2, ENSG00000289311, SH2B3, PTPN11, OAS1, DDX54, RITA1, AC009804.2, SNRPGP18, RNFT2, RFC5, PEBP1, AC026367.2, PRKAB1, PRKAB1-AS1,
RAB35, RAB35-AS1, GCN1, RPLP0, PXN-AS1, RNF10, LOC128071547, MLEC, UNC119B, OASL2P, RNF34, KDM2B, ENSG00000286586, AC084018.2, LINC02985, DENR, VPS37B, SBNO1, SBNO1-AS1, MIR8072, ATP6V0A2, AC068790.3, ENSG00000256827, ENSG00000279931, DHX37,
ENSG00000279952, AC117373.2, ENSG00000279146, ENSG00000279650, EP400P1, NOC4L, DDX51, PXMP2, POLE, ENSG00000256632, RPS11P5, NANOGNBP2, ZNF84, ZNF891, ZNF10, ENSG00000256825, ZMYM5, AL355001.2, ENSG00000279065, IFT88, LOC105370103, ENSG00000225585, SKA3, MRPL57, LINC00539,
ENSG00000236953, SPATA13, RPL26P34, ENSG00000251299, RPL21, ENSG00000234772, ENSG00000275294, MTIF3, LNX2, AL354674.1, ENSG00000279499, UBE2L5, HMGB1, USPL1, TEX26-AS2, ENSG00000290234, AL138820.1, ENSG00000288767, LINC02343, ENSG00000234835, SPART-AS1, SPART, ENSG00000225221, ENSG00000215483, KBTBD6,
KBTBD6-DT, AKAP11, ENSG00000226519, SMIM2-AS1, GTF2F2, SLC25A30, ENSG00000251015, SUCLA2, SUCLA2-AS1, LPAR6, CYSLTR2, EBPL, TRIM13, MIR3613, DLEU2, AL137060.3, ENSG00000176124, WDFY2, RNY1P6, ENSG00000236044, NEK5, CKAP2, CKAP2-DT, MIR759, ENSG00000275071,
ENSG00000289475, AL354810.1, ENSG00000237849, ENSG00000234767, AL160254.1, PCDH9, ENSG00000229910, ENSG00000276841, ENSG00000227952, ENSG00000251715, ENSG00000280348, SSR1P2, UCHL3, ENSG00000261553, LMO7, LOC780529, RBM26, RBM26-AS1, ENSG00000236240, LINC00557, DZIP1, RN7SKP7, MBNL2, AL442067.2, RNF113B,
ENSG00000285448, LOC124900342, NALCN-AS1, ERCC5, AL137246.2, ENSG00000289454, AL138694.1, ENSG00000229938, ENSG00000229792, ENSG00000279237, NAXD-AS1, ING1, ANKRD10, LAMP1, ADPRHL1, OR4K14, OR4K13, OR11H6, PARP2, AL355075.4, RPPH1, ANG, RNASE4, ENSG00000259171, NDRG2,
AL161668.4, MIR6717, ZNF219, SUPT16H, LOC107984643, TOX4, RAB2B, TRAV13-2, ENSG00000256221, TRAJ17, SLC7A7, MRPL52, MMP14, AJUBA, PSMB5, DHRS2, NRL, IPO4, AL136295.17, TM9SF1, ENSG00000288820, CHMP4A, ENSG00000254692, DHRS1, NOP9,
AL161663.2, STXBP6, LOC124900350, ENSG00000278587, HEATR5A, HEATR5A-DT, AL352984.1, ENSG00000258704, ENSG00000151327, PPP2R3C, PRORP, ENSG00000258790, RPLP0P3, ENSG00000259022, BRMS1L, AL162311.3, MBIP, AL132857.1, ENSG00000201395, PAX9, LOC112268136, LOC100422334, ENSG00000258591, LOC105370460, LOC100533628,
ENSG00000258622, ENSG00000259137, ENSG00000258509, RRAGAP1, PRPF39, PRPF39-DT, RNA5SP384, AL139099.1, DNAAF2, POLE2, KLHDC2, MIR6076, L2HGDH, DMAC2L, CDKL1, AL359397.1, PYGL, TMX1, FRMD6, FERMT2, AL352979.4, ENSG00000258993, AL163953.1, LINC02331, GCH1,
SOCS4, WDHD1, AL161757.2, ENSG00000243023, LINC00216, ARID4A, PSMA3-AS1, TOMM20L, ENSG00000258658, DAAM1, JKAMP, L3HYPDH, ENSG00000258563, SIX1, TRMT5, ATP5F1AP4, WDR89, LOC105370532, RNU7-116P, ZBTB25, ZBTB1, GPX2, ENSG00000258629, AL391261.2, LINC02290,
GPHN, GARIN2, PALS1, VTI1B, ZFYVE26, ENSG00000258623, ENSG00000289180, SLC39A9, ERH, RPL24P3, SRSF5, ENSG00000259033, RGS6, AC004828.2, DPF3, DCAF4, RBM25, ENSG00000258813, PAPLN, AC005280.1, MIDEAS, ZNF410, DLST, ACYP1, ZC2HC1C,
ENSG00000283519, TTLL5, ERG28, GPATCH2L, LINC02289, SPTLC2, LOC105370586, STON2, AL049775.3, AL161753.1, ENSG00000258826, PTPN21, ENSG00000283627, EFCAB11, ENSG00000259053, ENSG00000258544, ENSG00000275198, LINC02321, CHGA, BTBD7, UNC79, DDX24, IFI27L1, SERPINA10, AL049839.3,
DICER1, DICER1-AS1, VRK1, CCDC85C, AL160313.1, EVL, AL132711.1, ENSG00000275161, SNORD113-4, ENSG00000225746, MIR654, MIR300, MIR376B, MIR376A2, MIR376A1, AL118558.3, ENSG00000289482, HSP90AA1, WDR20, ENSG00000289862, TRAF3, ENSG00000288610, ENSG00000259775, KLC1, MIR4710,
PACS2, IGHVII-26-2, TUBGCP5, ENSG00000260232, UBE3A, RPL41P2, FAN1, FMN1, AC010809.3, ZNF770, CDIN1, TSLIG3B, ENSG00000259192, ENSG00000175779, FSIP1, LOC105370941, BUB1B, ENSG00000137843, ENSG00000259288, BAHD1, DNAJC17, ZFYVE19, VPS18, INO80, MAPKBP1,
HAUS2, LRRC57, ENSG00000285942, AC090510.4, SPG11, SLC30A4, BLOC1S6, ENSG00000260170, AC090527.3, SLC12A1, MYEF2, CTXN2, COPS2, ENSG00000259467, DTWD1, FAM227B, GABPB1-IT1, USP8, TRPM7, LOC128092252, ENSG00000279665, CYP19A1, SCG3, ENSG00000259632, RNU6-90P,
AC023906.3, MYO5A, ARPP19, WDR72, ENSG00000259301, ENSG00000259669, CCPG1, PIERCE2, TCF12, ENSG00000285253, AC084781.1, AC084781.2, AC018904.2, ENSG00000259393, GCNT3, ENSG00000240163, RORA, ENSG00000286457, C2CD4A, TLN2-AS2, TLN2, RPS27L, HERC1, PPIB, RNU5B-1,
AC011939.3, ENSG00000289992, TIPIN, SNAPC5, MIR4512, LCTL, C15orf61, IQCH-AS1, CALML4, MIR629, PKM, ADPGK, ADPGK-AS1, NPTN, STRA6, ARID3B, ENSG00000260483, PRMT2IP, AC105020.6, SNX33, CIMAP1C, ETFA, ENSG00000259722, IDH3A, ENSG00000279235,
MTHFS, AC015871.7, ST20-MTHFS, ENSG00000288604, MIR549A, ENSG00000277782, AC103858.2, CPEB1, ENSG00000259315, ENSG00000279758, SNHG21, AC105339.6, WHAMM, AC024270.2, ZNF592, SLC28A1, RNU7-79P, ENSG00000259544, MIR1179, ISG20, ENSG00000259489, FANCI, MIR9-3HG, ARPIN, ARPIN-AP3S2,
ZNF710-AS1, U7, IDH2, ENSG00000259685, RN7SL346P, SEMA4B, ZNF774, IQGAP1, LINC01585, PRC1, AC091544.2, AC106028.2, AC106028.4, ENSG00000289017, MCTP2, ENSG00000289464, NR2F2-AS1, ENSG00000251209, ARRDC4, AC118658.1, ENSG00000259621, LYSMD4, NPRL3, METTL26, WDR90,
ENSG00000228201, WDR24, Z92544.2, METRN, BAIAP3, UQCC4, CLCN7, Z97652.1, ENSG00000278987, IGFALS, HAGH, FAHD1, RPS2, ENSG00000255198, ENSG00000255513, SNORA78, TBL3, ENSG00000277602, NTHL1, TSC2, MLST8, RNPS1, ENSG00000260778, ABCA3, ABCA17P,
ENSG00000260874, ATP6V0C, ENSG00000259784, AMDHD2, CEMP1, MIR3178, ZG16B, ENSG00000289222, PAQR4, IL32, LOC124903629, MTCO1P28, ZNF174, ZSCAN32, IFT38, SRL, CORO7-PAM16, CORO7, DNAJA3, UBN1, SEC14L5, ENSG00000261007, ENSG00000240419, AC087190.2, HAPSTR1,
ENSG00000289023, MTND5P33, TNP2, TXNDC11, ZC3H7A, ENSG00000260318, ENSG00000262801, MRTFB, PARN, AC138932.5, BMERB1, AC026401.1, MIR6506, NDE1, MARF1, MIR484, AC130651.1, SYT17, ENSG00000280265, ENSG00000279747, CCP110, AC002550.1, GPRC5B, GP2, METTL9,
UQCRC2, AC092119.2, AC127459.1, PALB2, DCTN5, LOC124900377, KDM8, IL21R-AS1, RNY1P10, ATXN2L, AC145285.3, SH2B1, AC133550.3, ATP2A1, RABEP2, NFATC2IP, ENSG00000290680, HIRIP3, INO80E, TBX6, SEPTIN1, AC116348.3, ENSG00000260113, FBRS, SRCAP,
SRCAP-AS1, BCL7C, MIR762, AC135048.2, CTF1, ARMC5, RUSF1, RUSF1-DT, ENSG00000260472, ENSG00000259874, ENSG00000261461, ENSG00000261299, LOC100421259, HDIP1, ENSG00000279509, ABCC11, ENSG00000260249, NOD2, LOC102723323, LOC107984901, AC007497.1, AC007336.1, ENSG00000279764, MT1X, ENSG00000259827,
ENSG00000271456, ADGRG1, AC018552.2, ENSG00000288753, KIFC3, GINS3, AC009118.2, CNOT1, SLC38A7, RN7SL143P, ENSG00000259864, PPIAP48, ENSG00000260851, ENSG00000289353, FBXL9P, TMEM208, SLC9A5, LRRC36, HSD11B2, AC009061.1, ATP6V0D1, ATP6V0D1-DT, CTCF, LOC100505942, ACD,
PARD6A, CENPT, NUTF2, LCAT, ENSG00000289991, DPEP2, NFATC3, AC009137.1, NIP7, COG8, NFAT5, MIR1538, AC009032.1, DDX19A, DDX19A-DT, FCSK, ENSG00000260156, ZNF23, ENSG00000247324, SNORA70D, SNORD71, AP1G1, ATXN1L, DHX38, TXNL4B,
PMFBP1, RNU7-90P, AC004943.3, MLKL, LDHD, ENSG00000291051, TMEM231, ADAT1, MIR4719, AC079414.3, WWOX-AS2, AC027279.1, LINC01227, ARLNC1, CMC2, CENPN, ENSG00000286221, C16orf46, ENSG00000245059, AC009148.1, GAN, ENSG00000289067, MIR7854, ENSG00000279294, AC099506.3,
NECAB2, MBTPS1, ENSG00000260018, AC010551.2, MEAK7, COTL1, MIR5093, GSE1, RNU1-103P, IRF8, ENSG00000268804, AC130467.1, AC093519.2, LOC101928708, LOC101928682, C16orf95, C16orf95-DT, FBXO31, MAP1LC3B, ENSG00000260420, MVD, SNAI3-AS1, RNF166, ZNF276, TCF25,
TUBB3, AC092143.2, CENPBD1P, AFG3L1P, DRC4, TLCD3A, AC087392.3, GLOD4, MRM3, TIMM22, ENSG00000280408, YWHAE, CRK, OVCA2, AC090617.10, HIC1, SGSM2, MNT, HASPIN, UBE2G1, PELP1, PELP1-DT, ENSG00000280254, MINK1, MIR6864,
MIR6865, ENSG00000262495, ALOX12P2, SPICP3, ASGR1, ACADVL, DLG4, GABARAP, PLSCR3, ZBTB4, ENSG00000181222, EIF4A1, ENSG00000264772, CD68, WRAP53, ENSG00000288993, PER1, MIR4521, PFAS, RPL26, ENSG00000263809, ENSG00000288750, USP43, AC118755.2, ENSG00000278944,
RPS27AP1, AC005291.2, MYH13, MYH8, MYH1, AC005323.1, PIRT, ENSG00000284876, AC005410.2, AC013248.1, PIGL, LINC02090, MPRIP, AC104024.4, PEMT, AC020558.1, RAI1-AS1, ENSG00000280198, GID4, ATPAF2, SHMT1, PRPSAP2, ENSG00000289213, LOC124900397, ENSG00000262681,
AKAP10, SPECC1, SPECC1-DT, RNU6-1057P, TMEM11-DT, MAP2K3, KCNJ12, ENSG00000264970, WSB1, MIR4522, PYY2, ENSG00000273171, ERAL1, FAM222B, DHRS13, PIPOX, NUFIP2, AC068025.2, ENSG00000264031, ABHD15, ENSG00000263370, AC005562.1, ENSG00000248121, ENSG00000290395, ATAD5,
RPS17P3, TEFM, ADAP2, AC138207.4, ENSG00000266448, CCT6B, ZNF830, RAD51D, AC015911.5, AC015911.2, TAF15, AC015849.2, ENSG00000275688, CCL15, CCL3-AS1, LOC101927369, ZNHIT3, PIGW, MYO19, GGNBP2, ENSG00000275613, AC243773.1, SYNRG, AC243585.2, MIR4734,
AC006449.6, CWC25, MIR4727, RPL23, SNORA21, LASP1, RDM1P5, RPL19, FBXL20, AC005288.1, ORMDL3, LRRC3C, AC090844.2, MIR6884, WIPF2, TOP2A, IGFBP4, SMARCE1, KRT25, ENSG00000264488, KRT10-AS1, KRTAP3-3, KRTAP3-4P, KRTAP2-3, KRT15,
ENSG00000278954, EIF1, RAB5C, ENSG00000267261, ENSG00000267658, BECN1, PSME3, MIR6781, LINC00671, RPL27, IFI35, RNU6-406P, MIR2117HG, MIR2117, WHSC1L2P, SOST, ENSG00000267604, HDAC5, TMUB2, ASB16-AS1, NMT1, DCAKD, HEXIM2, ENSG00000224505, ENSG00000267446,
KANSL1, KANSL1-AS1, ENSG00000289729, WNT3, ITGB3, ENSG00000259753, ENSG00000263293, MRPL10, AC018521.6, HOXB9, ATP5MC1, ENSG00000251461, B4GALNT2P1, FLJ40194, SLC35B1, AC015795.1, ENSG00000249176, COL1A1, RSAD1, LOC105371824, AC021491.3, AC005921.2, ANKRD40, LUC7L3, TOB1,
TOB1-AS1, MBTD1, UTP18, RN7SKP14, TOM1L1, COX11, STXBP4, AC007638.1, TRIM25, AC015912.3, SCPEP1, AKAP1, AKAP1-DT, MKS1, LOC105371841, MIR142, MIR142HG, ENSG00000290039, RNVU1-34, TRIM37, LOC124904039, MIR4729, MIR21, RNFT1, RNFT1-DT,
SCARNA20, LOC107984970, TBX2, AC005746.2, ENSG00000267280, MRC2, ENSG00000279713, CYB561, AC005828.5, ACE, STRADA, SMARCD2, TCAM1P, GH2, GH1, SNORD104, SNHG25, SNORA50C, ENSG00000281311, AMZ2P1, GNA13, ENSG00000289587, PSMD12, PITPNC1, RN7SL622P,
KPNA2, AMZ2, AC005332.1, PRKAR1A, ENSG00000230258, ENSG00000227036, AC097641.2, CPSF4L, FDXR, JPT1, NUP85, MRPS7, GGA3, GALK1, H3-3B, UNK, TRIM47, RNF157-AS1, UBALD2, PRPSAP1, SNHG16, AC015802.4, SEPTIN9, SYNGR2, BIRC5,
CYTH1, USP36, C1QTNF1-AS1, AC100791.3, AC087741.1, AC120024.1, MIR1250, ENSG00000279692, NPLOC4, TSPAN10, HGS, ARL16, SLC25A10, ANAPC11, ALYREF, MIR6787, AC132872.3, ENSG00000266445, FOXK2, LINC01925, AP001178.3, AP005136.3, NDC80, METTL4, MYL12A,
AP005329.3, MIR6718, MIR3976HG, AP001094.1, AP005432.2, RALBP1, AC006238.1, NAPG, ENSG00000263682, ENSG00000267733, ENSG00000267199, CEP76, PSMG2, ENSG00000267656, AP001198.2, LDLRAD4-AS3, AP005131.3, ROCK1, ESCO1, ENSG00000264289, ENSG00000265758, TTC39C, AC007922.2, SS18, AC007996.1,
U3, CDH2, ENSG00000271238, ENSG00000279734, RNF138, ENSG00000265008, AC015563.2, NOL4, ZNF397, ZSCAN30, INO80C, ENSG00000267140, ENSG00000289891, GALNT1, ELP2, SLC39A6, ENSG00000288917, MIR924HG, PIK3C3, SETBP1, SETBP1-DT, SIGLEC15, ATP5F1A, PIAS2, KATNAL2,
ELOA2, SMAD2, ENSG00000279250, AC016866.2, AC100778.1, AC100778.4, ENSG00000266997, SKA1, RPL17P46, LOC100422053, SNORA37, WDR7, TXNL1, AC027097.2, ZNF532, AC040963.1, AC010776.3, RPL17P44, AC022726.2, TMX3, RTTN, LOC105372180, LINC01909, ZNF407, AC015819.2,
AC015819.5, PTGR3, ENSG00000264116, AC021506.1, AC103808.6, ZNF516, ZNF516-DT, ENSG00000276397, ZNF236, ENSG00000279811, AC125437.3, TXNL4A, ADNP2, TPGS1, ENSG00000266933, BSG, ENSG00000267751, MIR3187, MED16, RNU6-9, WDR18, POLR2E, MIDN, ENSG00000288704, CIRBP,
CIRBP-AS1, FAM174C, NDUFS7, RPS15, TCF3, REXO1, AC012615.1, ADAT3, SCAMP4, AP3D1, DOT1L, OAZ1, ENSG00000273734, LMNB2, AC092068.2, AC092068.3, ZNF554, ENSG00000288906, ENSG00000279599, DOHH, ENSG00000252408, HMG20B, CACTIN, ZFR2, DAPK3,
MAP2K2, CREB3L3, UBXN6, MYDGF, FEM1A, AC005523.1, ENSG00000290068, HSD11B1L, MICOS13, NDUFA11, ENSG00000267314, ENSG00000267740, CAPS, AC104532.2, RFX2, ENSG00000214347, TRIP10, ADGRE1, PEX11G, SAXO5, MCOLN1, TRAPPC5, ENSG00000167774, RPS28, NDUFA7,
RPL23AP78, ZNF562, PPAN, PPAN-P2RY11, SNORD105, ENSG00000167807, FDX2, RAVER1, AC114271.1, TYK2, CDC37, MIR1181, PDE4A, TMED1, LDLR, MIR6886, KANK2, ECSIT, ZNF823, ENSG00000234773, ZNF44, ZNF563, DHPS, ENSG00000285589, TNPO2,
FARSA, RAD23A, GADD45GIP1, TRMT1, IER2, AC011446.3, MIR1199, ASF1B, ADGRL1-AS1, ENSG00000269787, AKAP8L, RASAL3, CYP4F8, AC093072.1, ENSG00000288618, ENSG00000279717, OR10H4, RAB8A, MED26, ENSG00000141979, NWD1, MYO9B, HAUS8, OCEL1, BABAM1,
ENSG00000269307, GTPBP3, PGLS, PGLS-DT, ENSG00000273654, JUND, MIR3188, SSBP4, REX1BD, ENSG00000064489, RFXANK, ENSG00000213999, BORCS8, NCAN, SUGP1, MAU2, ENSG00000270402, ENSG00000289297, LINC01785, AC011503.4, ENSG00000269421, AC008798.2, ENSG00000266910, ENSG00000267692, DPY19L3,
DPY19L3-DT, NUDT19, ENSG00000267475, GPATCH1, CHST8, LSM14A, ZNF599, ENSG00000270281, ZBTB32, IGFLR1, HSPB6, PROSER3, NPHS1, NFKBID, WDR62, THAP8, ZFP14, ZNF566, ZNF566-AS1, CTBP2P7, AC092295.1, ZNF260, ZNF850, ZNF850-DT, ZNF790,
ZNF345, ENSG00000291239, ZNF527, AC093227.1, ENSG00000267640, DPF1, CATSPERG, PSMD8, SARS2, MRPS12, SAMD4B, PLEKHG2, FBL, C19orf47, PRX, DMAC2, DEDD2, PAFAH1B3, PRR19, MEGF8, ENSG00000213904, CEACAM1, PSG10P, ZNF576, IRGQ,
SRRM5, ZNF45, ENSG00000279103, ZNF233, ENSG00000236807, LOC124900431, TOMM40, ENSG00000267282, GEMIN7, NKPD1, PPP1R13L, POLR1G, FOSB, EML2-AS1, SYMPK, FOXA3, MYPOP, AC007785.1, LOC93429, IGFL2-AS1, AP2S1, MIR3190, MIR3191, BICRA, BICRA-AS2,
NOP53, SELENOW, AC011466.1, GRWD1, SPHK2, RPL18, RNU6-317P, PPP1R15A, SNRNP70, PPFIA3, C19orf73, PIH1D1, ALDH16A1, RPL13A, PRMT1, MED25, PTOV1, PTOV1-AS1, ENSG00000269352, TBC1D17, AKT1S1, IL4I1, ATF5, NUP62, JOSD2,
ENSG00000267990, ENSG00000268889, SIGLEC12, ENSG00000269388, LINC01530, ZNF614, PPP2R1A, MIR521-2, NDUFA3, OSCAR, TSEN34, RPS9, AC245884.10, RDH13, PPP1R12C, AC010327.8, DNAAF3-AS1, ZNF628, ENSG00000269859, ZNF524, FIZ1, U2AF2, NLRP4, ZNF582, ZNF582-DT,
ZFP28-DT, ZIM2-AS1, ZNF460, ZNF460-AS1, ZNF549, AC003682.1, ZNF551, ENSG00000269026, ZNF256, ZNF497, ENSG00000252211, ENSG00000268230, ENSG00000269054, ZNF837, RPS5, MIR4754, ZNF324, SLC27A5, ENSG00000267858, RPL23AP79, ACP1, TRAPPC12, AC108488.1, ENSG00000188765, ENSG00000289300,
AC097517.1, ENSG00000235665, ENSG00000236008, ENSG00000225642, KIDINS220, ADAM17, ENSG00000271855, AC082651.4, RRM2, PDIA6, AC092687.1, AC099344.2, MIR3681HG, ENSG00000290030, RNU6-1288P, GACAT3, RN7SKP168, VSNL1, LINC01376, MIR4757, OSR1, TTC32, ENSG00000271991, APOB, ENSG00000270654,
AC009411.1, AC012506.2, AC009228.1, KIF3C, CIB4, MAPRE3, TRIM54, GTF3C2, GTF3C2-AS2, GCKR, SUPT7L, SLC4A1AP, FOSL2, PPP1CB, LOC100505774, TRMT61B, WDR43, RNA5SP90, MEMO1, ENSG00000229816, NLRC4, BIRC6, TTC27, ENSG00000228262, LINC01318,
AC012593.1, EIF2AK2, ARL14EPP1, NDUFAF7, CEBPZ, AC006369.2, RMDN2, CYP1B1-AS1, AC009229.3, AC016995.1, HNRNPLL, SOS1, MAP4K3, MAP4K3-DT, LOC100419512, ENSG00000289013, LINC01914, THADA, RN7SL817P, RHOQ, ATP6V1E2, CALM2, ENSG00000273269, BCYRN1, EPCAM,
ENSG00000234690, FBXO11, ENSG00000223897, ENSG00000237887, EML6, PRORSD1P, CFAP36, LOC124900537, PPP4R3B-DT, VRK2, AC068193.1, ENSG00000233723, AC010733.2, PUS10, PEX13, SNORA70B, ENSG00000234624, LOC100422418, ENSG00000289247, AC092567.1, DBIL5P2, UGP2, ENSG00000289943, ENSG00000226756, AC007880.1,
RPL11P1, ENSG00000172974, ENSG00000273763, LOC105369167, AC007403.1, PPP3R1, PPP3R1-AS1, AC017083.1, CNRIP1, LINC01888, GKN1, SMANTIS, ENSG00000275381, MXD1, C2orf42, TIA1, TIMCC, AC022201.2, MCEE, MPHOSPH10, ZNF638, ENSG00000289327, RPSAP28, ALMS1P1, AC073046.1,
MTHFD2, AC073263.2, ENSG00000234521, WBP1, MOGS, AC005041.5, MRPL53, PCGF1, TLX2, ENSG00000108442, LINC01291, POLE4, EVA1A-AS, AC012355.1, RPL37P10, SUCLG1, DNAH6, AC022210.2, TGOLN2, ENSG00000290110, SH2D6, GGCX, VAMP8, RNU1-38P, IMMT,
AC009309.1, MRPL35, CHMP3-AS1, SMYD1, ENSG00000288734, EIF2AK3, EIF2AK3-DT, MRPS5, ZNF514, ANKRD33BP1, ENSG00000204685, KANSL3, INPP4A, PDCL3, ENSG00000287832, RFX8, IL33R, IL18R1, IL18RAP, LINC01831, LOC105373525, ENSG00000234177, AC012360.2, TSLIG2, ENSG00000272994,
UXS1, ENSG00000236877, RANBP2, CCDC138, AC011753.2, AC108463.3, ZC3H6, ENSG00000231747, SLC20A1, ENSG00000237753, IL38, IL1RN, SLC35F5, AC010982.2, DBI, C2orf76, PTPN4, TMEM185B, LINC01101, ENSG00000230993, AC073409.2, CNTNAP5, CNTNAP5-DT, RNU7-182P, BIN1
